Border-associated macrophage, Meninge
Mus musculus, CellMarker 2.0

Papers: Single-cell atlas reveals meningeal leukocyte heterogeneity in the developing mouse brain. Genes & development 2021 (PMID 34301765)
Tissue: Meninge
Condition: normal

Marker genes (10):
- Stab1 (stabilin 1): experiment (PMID 34301765)
- Mrc1 (mannose receptor, C type 1): reported as CD206; experiment (PMID 34301765)
- Cbr2 (carbonyl reductase 2): experiment (PMID 34301765)
- Fcns: experiment (PMID 34301765)
- Pf4 (platelet factor 4): experiment (PMID 34301765)
- Iglbp4: experiment (PMID 34301765)
- F13a1 (coagulation factor XIII, A1 subunit): experiment (PMID 34301765)
- Lyve1 (lymphatic vessel endothelial hyaluronan receptor 1): experiment (PMID 34301765)
- Dab2 (disabled 2, mitogen-responsive phosphoprotein): experiment (PMID 34301765)
- Ms4a7 (membrane-spanning 4-domains, subfamily A, member 7): experiment (PMID 34301765)
